Organism: Homo sapiens
Source: Enrichr library Jensen COMPARTMENTS
Set type: proteins located in a subcellular compartment
Resource: http://compartments.jensenlab.org/

Genes (90):
ABCB5 ACO1 ADCY10 ADGRV1 ALDOB ANK2 APTX ATP5F1A B4GALT1 CA6 CCNY CES1 CHD1 CHRNB3 CR1 DMRT1 DMRT2 DRD2 ELL2 EMB ERAP1 ESD ESRP2 FBF1 FBN2
FBXL17 FGF17 FOXE1 FOXL2 GADD45G GALNT9 GALR1 GGA1 GIT2 GNRHR HEMGN HINT1 HSD17B4 HSPE1 KIF21B KLF6 MAP10 MNT MT-ND2 MUSK NDST4 NIPBL NOVA1 NR2F1 NR2F2
NR5A1 NRGN PAK3 PCSK1 PDE6A PIWIL1 PIWIL4 PLAA PRKCI PRL PRLR RFK RPL37 SBNO1 SF3A1 SH3GL2 SIX1 SLC12A2 SLC35F1 SOX3 SOX9 SPEF2 SPIN1 SRY SYCP2
TAX1BP1 TBCA THRA TOP3B TOR1B TP63 TPI1 TRPC4 TULP1 UBE2R2 VIPR1 WDR36 XIST ZFAND5 ZFR

Gene list: Z chromosome
